Gene set: SKNDZ
Species: Homo sapiens
Database: Harmonizome dataset CCLE Cell Line Gene Expression Profiles
Description: Neuroblastoma cell line derived in 1978 from a bone marrow metastasis from a 2 years old caucasian female child with poorly differentiated embryonal neuroblastoma. (BRENDA Tissue and Enzyme Source Ontology, BTO_0004217)
Set type: cell line
Association: gene-cell line associations by differential expression of gene across cell lines
Measurement: gene expression by microarray

High expression (497):
SLC17A8, SHD, PPY, GPR83, CRYGC, TBX20, HCRT, ENDOG, TMEM169, SPINDOC, KCNQ2, HDAC2, PHOX2A, LOC646903, CHRNA3, PIMREG, ST8SIA2, PURG, CCT3, KDM4D, SYN2, NPY2R, FLJ37201, NWD2, TAF5,
EML5, LRRN3, ZCCHC18, RIIAD1, TLX2, GFRA2, ELAVL4, KNOP1, LDHAL6A, WFIKKN2, BEND5, PXMP2, SLC4A8, RIMS3, DDX1, ZNF48, CHRNB4, NAALAD2, NUP88, CRBN, ARHGAP36, VPS33A, CBX2, SETMAR, INSM2,
BRCA1, PRIM1, ZNF268, RCN2, DYNLT1, RAD51C, SPATA22, SEPHS1, CNGB1, COX11, ACVRL1, TNNC2, HAND1, FAIM2, KIF21A, ABCC8, TG, SLC5A7, DOK4, JAM2, SYT6, PSMD7, MED17, ZNF660, DIABLO,
ERCC8, NUDT10, NDUFA6, TMEM151B, MYCNOS, ST6GAL2, HRH3, PIN4, COA5, E2F1, APC2, SRSF12, RCOR2, ZFP1, DYNC1LI1, CTNND2, TBX2, UNK, DBH, ZNF300P1, SLC6A2, ATAT1, ZSCAN2, TRIM36, SCN3B,
HCN4, DET1, RHBG, DPH3, UNC5C, GUCA1A, ENHO, NACAD, UGT3A1, RND2, SPSB4, MAP6, C8orf48, TVP23A, ZNF286A, MCHR1, FGF10, PSMA2, SHPRH, FAM163A, KIAA1586, CELF3, NSL1, FRMPD1, CSE1L,
PCGF1, CENPV, UMOD, SOX11, GNAS-AS1, PHOSPHO2, PAK5, ARID2, C6orf163, TMEM132C, HNRNPA0, ACVR2B, AARSD1, REG1B, CCDC152, CNTN5, NIF3L1, ORC6, HDX, ZFHX2, RUNX1T1, P2RX3, RSPRY1, PHOX2B, LOC100506405,
FBXL16, SLC10A4, DUSP26, SEC61A2, TTC8, ARHGEF28, KCNAB1, MTNAP1, CEP162, ZNF334, NGRN, SMC3, PRAME, MYCN, PRRT2, EYA4, LRIT1, PRPH, GRK5, ADAMTS19, KCNJ11, CHRNA5, RNF112, DCHS1, DPF1,
GNG3, AACSP1, ITFG2, SERP2, GAREM2, NME1, LYSMD4, ZKSCAN7, GRK3, COLEC11, FAM171A2, SLC1A2, WRAP53, ZNF32, METTL16, LINC00574, SRSF7, ZNF771, HAMP, KALRN, DERA, ZNF605, DPYSL4, ZBED8, THOC5,
ALG10B, TET1, PDZD4, FITM1, HAND2-AS1, SLC6A15, PAQR8, EIF2S2, KBTBD6, FAM217B, KIF25-AS1, RALGDS, CDAN1, KLHL13, FAM184A, ORC4, NEU4, CC2D2A, GTF2A2, TAF3, ZNF287, METTL9, MACROH2A2, TEX14, COL6A6,
ADCYAP1R1, NUDT11, DCLRE1A, ARK2C, LRRC49, CEP290, RAMP2, BCCIP, COQ7, TEDC2, ZNF821, CNTFR, STXBP4, TMEM237, FBXO30, IKZF4, FAM162B, SCN11A, CCDC177, TTC9B, PLEKHA8, TMSB15B, AAR2, ILF2, NKAIN1,
TRIM23, HMX2, ALKBH2, TSPYL4, ZMAT4, PDLIM3, LIX1, EMILIN3, SMYD4, ATP5F1C, UTP14C, GRM8, AKAIN1, SLITRK6, LUC7L, UBE2Q1, MORC2-AS1, SLC25A53, FSD1, MAB21L1, AFG3L1P, NOTCH4, CAMTA1, SPAG5, RBSN,
APBA2, SOX12, ADD2, FANCD2, BOD1, PCM1, ENOX1, FNDC5, FGD5-AS1, ECRG4, GALNT16, GAB2, ZNF232, PCYT1B, KCNIP4, NUBP2, PSMC3IP, SLC35F1, DHRS13, CPSF3, ANKRD35, MAB21L2, CLVS2, ZNF300, PPM1D,
SNRNP35, HAND2, CAHM, LOC100507194, EIF3J, ANKRD16, ZNF84, RADIL, STMN4, GABRR3, COL9A1, THSD7B, MCM8, STMN2, TADA3, MDK, FBLL1, SYT1, TSEN2, DBF4B, AURKB, KRABD2, MEX3A, MPST, CCDC184,
CNTNAP2, MIR4453HG, PRPF8, CNTN2, PPP2R3C, DHX40, TNNI1, XRCC5, ADCYAP1, MIS12, CDH24, EIF2B1, PFAS, ARMC6, LINC01816, SORCS1, GINS2, HSDL1, CCP110, ETAA1, GAL3ST3, FGF13, HSBP1, GRIA4, FEV,
KCNJ8, FOXM1, ADSL, HS6ST3, ZBTB39, TBKBP1, LOC283731, DTYMK, CLXN, DUSP12, MPHOSPH10, DHX33, MTCL3, CASKIN1, NBEA, RIMS4, LOC100128361, ACAT2, PFDN4, LOC644656, NT5C3B, MAPK10, TASOR2, UBB, RIMBP2,
ADAM1A, DDIAS, THAP9, ZNF689, TMSB15A, ORC3, CAMKV, TMEM130, ZNF599, MMP27, NEK1, TEFM, RNASEH1, AZI2, TMEM235, CCNJ, TEX15, ALK, STX2, SKIDA1, C5orf63, FAXC, ITGB3BP, TOP3A, PSME4,
OGG1, RAD51AP1, MAPK7, ZC4H2, NKPD1, NELL2, SMARCAD1, OSBPL1A, ATG10, PHKG1, PRUNE2, MTNR1A, MCRIP1, DNAJA2, IFT27, RBMX, MLLT11, LOC100130219, BBIP1, CCDC40, AMT, LINC00526, GPC2, ISL1, RBM24,
SMG7-AS1, GPRASP3, KNTC1, SBNO1, TRMT61B, USPL1, SATB1, EHMT2, JPH4, MICOS10, PIANP, FANCG, YAE1, GPAM, KLK4, RSRC2, ING4, RERG, SRSF6, APBA1, DHX35, MAGEF1, GOLGA6L2, FTHL17, GPR162,
USP27X, ZNF879, SYT11, UBAC2-AS1, GATA3, TUBA1A, PYGM, CHGA, NARS2, PRPSAP2, JARID2-AS1, CHODL, ZBTB5, TARDBP, OR5P3, PHYHIPL, C14orf132, LPA, CTU2, CDKL3, TDRKH, TIMM22, PPP1R17, STRAP, TENM4,
STMN3, KLHL1, POLR3D, TSFM, TMEM108, SPMIP5, DBNDD1, SYT17, AKNAD1, NEUROD1, CRB2, CDC34, MARCHF11, GABARAP, ZFP37, PKIA, ZNF302, SLC35E2A, TMEM97, KCNC1, SULT1C4, IST1

Low expression (269):
NSD1, LOC100506047, LCOR, ANXA11, KLHL36, PLB1, SLC38A3, HTR1B, TRAV10, IRAK1, CBX7, LOC286059, SPACA4, TACR2, PRELP, GSTA1, CFLAR, ZBTB7A, SEC14L4, GPR3, ZNF584, TRPM1, MAN2B2, ADH4, PFKL,
TEP1, PLEKHF2, PRKD2, VPS13D, ENTPD2, SP110, C20orf141, HLA-DMB, SP140L, IGHV3-7, LNPEP, LOC728175, CHP2, AP5B1, TGM5, BMX, SPMAP2, MOB3C, ELL, ITPR3, SPRYD3, DOCK1, TMEM87B, CACNA1I, AOX1,
CEP164, TAP2, STX17, MPIG6B, ARF6, ZFP36, TAP1, IL10RB, APEH, RGS9, TRIM25, CD96, PPP6R1, ASMTL, HLA-E, JADE2, PNLIPRP2, CD200R1, TMEM214, ZP1, LOC100128840, OVOL3, NTN5, KCNJ6, FAM111A,
PPP2R5A, INAFM1, ANXA4, FAM120A, HAPLN3, GPR37L1, MIDEAS, MAFK, KIRREL3-AS3, CMPK1, RNF148, ARSA, LOC100289495, NEK6, SLC8B1, RAB10, SRPRA, SIPA1, FMO4, DNPEP, LHPP, LCAT, MYC, DHH, P2RX4,
LOC643085, HLA-B, SPATA20, EFHD2, IFI30, OPRK1, PLP2, AGPAT2, PVRIG, PDE11A, HLA-C, OR2C1, NPC2, ENTREP2, ACBD4, EFR3A, TDRD7, FAM151A, ATF5, RAP2B, ELL2, CD82, OR2L1P, HDAC11, SELENOT,
CINP, GLTP, GSC2, RREB1, MOB1A, ACSF2, CDC50A, EIF2AK2, HLA-F, ZC3H12A, C4orf17, LRP10, CIMIP4, HYLS1, SLC6A18, FAM91A1, RABGAP1L, FUCA2, TMEM123, GNAT3, IGF2BP2-AS1, IFNLR1, NR1H2, KIR2DS4, ENDOU,
UHMK1, PLIN4, FFAR2, CASP8, CNGA1, ATP8B3, IFI6, MAPKAPK2, TTYH1, MYL5, CD34, OPTC, INHBB, OGT, SHARPIN, NOBOX, ELK4, S100A10, MYLK4, DUSP18, DOCK6, EFCAB14, IRF3, USE1, TMED10,
CDV3, POLD4, HLCS, CYP46A1, CLIC1, SNCAIP, CAST, SAMD3, LOC100505716, GADD45B, SPACA9, VRK3, TMEM63A, SLC52A1, H6PD, ADAMTS14, SETD3, KLK9, PGPEP1, CASP4, ABHD2, TSPO, MBNL1, PPARA, PEX11G,
LITAF, OTC, PPCS, NFKBIZ, STARD6, MIR205, ACADS, MAP2K3, ZRANB2-AS1, PREB, AGPAT3, ACTR2, HTR3B, CLIC6, UBE4A, LOC388692, MAX, GARIN1A, SYNGR2, LVRN, PSD2, MDGA1, FAM199X, TRAF3IP2, MTM1,
TMEM185B, APOBEC3B, WNT4, HBBP1, SHFL, C1orf94, ZDHHC24, NMI, TPRA1, VRK2, GABRD, TICAM1, IRF2, TRIP11, TRIM38, IQGAP1, PIWIL2, TEX38, RRAS, STX3, PRODH, SPACDR, IGF1, SIAE, PCGF5,
ZNF224, SLC18B1, ENDOV, NLRX1, SPAG17, RAMP3, GALNT10, NCK1, GPD1, TMBIM6, KDELR1, SUSD6, ZC3HAV1, TAC4, STX4, ARCN1, NUDT22, CALM1, ITSN2
